Organism: Homo sapiens
Source: UniBind robust binding sites (part 3 of 3)
Method: ChIP-seq peaks with a well-placed motif match, within 1000 bases of a transcription start site; from most of the collection's experiments

Genes with a site, most supported first, continued:
ENSG00000235491 GYPC NIFKP9 ERCC3 AC068282.1 IWS1 LIMS2 SFT2D3 POLR2D ENSG00000286873 SMPD4 MZT2B PTPN18 FAM168B AC097532.2 AC097532.3 YBX1P7 LYPD1 NCKAP5-AS2 ENSG00000228098 DARS1 DARS1-AS1 CXCR4 ENSG00000229131 ENSG00000232238
KIF5C LYPD6B NMI STAM2 AC079790.2 FMNL2 ENSG00000226213 RPRM ENSG00000228837 ACVR1 PKP4-AS1 MIR6888 ITGB6 RBMS1 MIR4785 LINC01806 AC008063.2 IFIH1 GCA FIGN RNA5SP111 GALNT3 AC009495.2 STK39 ABCB11
SP5 LINC01124 TLK1 ITGA6 AC078883.2 RPL5P7 OLA1 CIRSR SCRN3 ATF2 MIR933 AC096649.1 LNPK LINC01116 LINC01117 ENSG00000279205 AGPS AGPS-DT RBM45 OSBPL6 PLEKHA3 SESTD1 ENSG00000234663 PPP1R1C DUSP19
ZC3H15 ITGAV CALCRL MIR1245A MIR1245B ENSG00000213110 NEMP2 NEMP2-DT GLS PCGEM1 HECW2-AS1 PGAP1 SF3B1 MOB4 SATB2 SPATS2L KCTD18 ENSG00000244301 ENSG00000291279 CLK1 NDUFB3 HYCC2 CFLAR CFLAR-AS1 CASP8
ENSG00000241790 AC069148.1 ENSG00000289026 AC064836.3 NBEAL1 ABI2 LOC100419685 PARD3B AC007879.1 MIR1302-4 METTL21A RPE CPS1 LANCL1 IKZF2 ABCA12 PECR TMEM169 LINC01963 ENSG00000233581 AC073321.1 IGFBP2 MIR6809 CATIP-AS1 ENSG00000288819
VIL1 CYP27A1 MIR375 CFAP65-AS1 NHEJ1 TUBA4A MIR153-1 CHPF TMEM198 STK11IP EPHA4 AC079834.2 CT75 MOGAT1 KCNE4 FAM124B ENSG00000279015 LOC124900533 MFF MFF-DT SLC19A4P SLC19A3 DNER GPR55 ENSG00000289018
PTMA DIS3L2 ENSG00000237126 GIGYF2 SCARNA6 SAG DGKD AC013726.1 UGT1A6 RPL17P11 ENSG00000279218 AGAP1 AC084030.1 LOC105373953 COL6A3 MLPH ENSG00000289261 MIR6811 RAB17 RAB17-DT LRRFIP1 AC012076.1 LOC124900521 SCLY ENSG00000279484
ASB1 AC016999.1 AC124861.2 GPC1 MIR149 GPC1-AS1 MAB21L4 UICLM AC093585.1 PPP1R7 PASK HDLBP SEPTIN2 AC005104.1 STK25 DTYMK ING5 ENSG00000215023 PDCD1 AL034548.1 SOX12 NRSN2 NRSN2-AS1 FAM110A SDCBP2-AS1
SIRPB2 GNRH2 MRPS26 ADISSP MAVS PANK2 ENSG00000229539 RNF24 SMOX PRND TMEM230 HSPBAP1P1 MKKS RNU6-228P MACROD2-AS1 KIF16B ENSG00000273998 OTOR RRBP1 OVOL2 AL160411.1 DTD1 SLC24A3-AS1 RIN2 AL121761.1
LOC284788 THBD LINC00656 LINC03125 NAPB CST5 SYNDIG1 AL049594.1 ACSS1 AL035252.5 PYGB ABHD12 GINS1 NINL NANP ZNF337-AS1 DEFB121 LINC00028 ENSG00000289875 ID1 MIR3193 ABALON FOXS1 TTLL9 PDRG1
XKR7 RNA5SP481 ENSG00000226239 AL121583.1 NOL4L LOC101929698 AL133343.1 COMMD7 ENSG00000285382 MAPRE1 RPL12P3 BPIFB1 CDK5RAP1 ENSG00000288878 SNTA1 ACTL10 NECAB3 AL121906.1 E2F1 CHMP4B ZNF341-AS1 MAP1LC3A ENSG00000231034 TP53INP2 ACSS2
MIR499A MIR499B EDEM2 ENSG00000279253 GDF5 CEP250 ERGIC3 FER1L4 SPAG4 RBM39 ENSG00000289872 SCAND1 CNBD2 AL035420.1 NORAD AL035420.3 ENSG00000232406 TGIF2 TGIF2-RAB5IF NDRG3 DSN1 MTCL2 RBL1 AL136172.1 GHRH
SRC BLCAP CTNNBL1 ARHGAP40 PPP1R16B DHX35 ENSG00000261431 AL023803.3 TOP1 PLCG1 PLCG1-AS1 ENSG00000215467 JPH2 CCN5 AL118522.1 PABPC1L TOMM34 ENSG00000233352 AL021578.1 SDC4 WFDC2 WFDC13 SLC12A5 SLC12A5-AS1 OCSTAMP
EYA2 LOC101927377 ENSG00000289329 RNU6-563P NCOA3 AL357558.3 LINC01523 LINC00494 AL035106.1 ARFGEF2 KCNB1 SPATA2 SNAI1 CEBPB CEBPB-AS1 PELATON RIPOR3 BCAS4 NFATC2 RPL29P35 SALL4 ZFP64 ZNF217 ENSG00000235415 MIR4756
BCAS1 DOK5 CASS4 TFAP2C LOC105372686 BMP7 LOC112268270 RAB22A ENSG00000291067 VAPB AL139349.1 ATP5F1E ENSG00000289837 PRELID3B EDN3 SYCP2 PPP1R3D CDH26 MIR3195 MTG2 ENSG00000289537 LAMA5 CABLES2 ENSG00000275437 AL499627.2
ENSG00000174403 MIR1-1HG AL450469.1 SLCO4A1 AL357033.1 LINC00659 TCFL5 DIDO1 GID8 SLC17A9 ENSG00000225978 HAR1B ENSG00000274915 AL096828.1 MIR124-3 EEF1A2 PPDPF PTK6 ZBTB46 TPD52L2 ENSG00000268858 SAMD10 C20orf204 AL355803.1 TCEA2
PCMTD2 LOC102724023 RBMX2P1 ASMER1 NRIP1 LOC105369292 USP25 ENSG00000226580 BTG3 ENSG00000233236 APP ENSG00000231236 AJ006995.1 USP16 AF129075.2 LINC00189 ENSG00000156273 SCAF4 ENSG00000237138 URB1 ENSG00000256073 CFAP298 CFAP298-TCP10L PAXBP1 EPCIP-AS1
IFNAR2 IFNAR2-IL10RB DONSON ITSN1 LOC124905013 LINC00310 LINC00160 ENSG00000159216 ENSG00000231300 MIR802 ENSG00000230212 CBR3 CBR3-AS1 SIM2 ENSG00000270652 HLCS HLCS-AS1 ENSG00000288266 HMGN1 LCA5L SH3BGR MIR6508 B3GALT5 DSCAM-AS1 LINC00323
BACE2 MIR3197 FAM3B MX1 ENSG00000184012 LINC00112 LINC00479 RIPK4 ENSG00000289513 PRDM15 C2CD2 ZBTB21 ZNF295-AS1 ENSG00000289322 TFF3 TFF1 SLC37A1 NDUFV3 AP001053.1 AATBC AGPAT3 CFAP410 AP001062.2 LRRC3 LRRC3-DT
ENSG00000289144 ITGB2 SSR4P1 BX322557.2 BX322559.1 MIR6815 ENSG00000288885 AJ239328.1 LOC101928796 AP001476.1 AP001476.2 TMEM121B HDHD5 HDHD5-AS1 RN7SL843P SLC25A18 LINC00528 TUBA8 AC004471.1 SLC25A1 CLTCL1 ENSG00000287146 HIRA MRPL40 CLDN5
COMT TANGO2 MIR3618 MIR1306 LINC00896 SNAP29 PI4KA CRKL LRRC74B ENSG00000206145 ENSG00000290799 YDJC LOC107985532 MIR301B MIR130B ENSG00000284630 YPEL1 MAPK1 IGLVIV-53 IGLV1-47 ENSG00000253120 ENSG00000223679 BCR BCRP8 GUSBP11
ENSG00000290440 ZNF70 CHCHD10 MMP11 LRP5L ENSG00000231369 Z97353.2 LOC105372980 XBP1 Z93930.2 Z93930.3 ZNRF3 C22orf31 AC000035.1 NIPSNAP1 ZMAT5 UQCR10 LOC105372988 LIF LIF-AS2 SEC14L2 ENSG00000249590 MTFP1 GAL3ST1 DUSP18
OSBP2 MORC2-AS1 INPP5J ENSG00000214125 RNF185 MIR3928 ENSG00000254835 DRG1 PISD LARGE1 TOM1 AL008635.1 HMOX1 ENSG00000288777 MB APOL6 Z82217.1 ENSG00000288778 MYH9-DT TST TMPRSS6 C1QTNF6 CYTH4 AL022315.1 RN7SL385P
POLR2F-AS1 BAIAP2L2 TMEM184B KCNJ4 SUN2 APOBEC3B APOBEC3H CBX7 PDGFB LOC124905119 SYNGR1 MIEF1 ATF4 SGSM3 MCHR1 RANGAP1 TOB2 ENSG00000289841 PHF5A ACO2 NAGA Z99716.2 PHETA2 TCF20 ENSG00000226989
BIK TTLL12 SAMM50 RTL6 PRR5 PRR5-ARHGAP8 ARHGAP8 Z82243.1 NUP50 NUP50-DT MIR1249 AL008718.2 RNU6-1161P ENSG00000182257 ENSG00000241990 AL121672.3 ENSG00000235159 ENSG00000289044 ENSG00000197182 PPARA CDPF1 ENSG00000289858 ENSG00000232897 BX284656.1 Z97192.1
ZBED4 PIM3 IL17REL TRABD HDAC10 MAPK11 DENND6B SCO2 TYMP CIMAP1B ARSA ENSG00000289244 SETMAR ITPR1 LOC124906209 BHLHE40-AS1 AC026202.2 LMCD1 ENSG00000227110 ENSG00000224808 ENSG00000235338 OGG1 RPUSD3 JAGN1 AC022007.1
CIDECP1 VHL GHRLOS MKRN2 TMEM40 IQSEC1 NUP210 HDAC11 HDAC11-AS1 CHCHD4 TMEM43 COL6A4P1 AC090945.1 MIR563 ENSG00000228956 ENSG00000287069 NR1D2 THRB ENSG00000228791 ENSG00000265028 ENSG00000272554 RARB ENSG00000272166 TOP2B MIR4442
ENSG00000238225 NGLY1 OXSM SLC4A7 ENSG00000223968 ENSG00000199927 LOC124906377 AC096921.2 GADL1 STT3B ENSG00000288926 GPD1L DYNC1LI1 UBP1 RNU6-243P RNU7-73P VILL ACAA1 OXSR1 GORASP1 TTC21A AC092053.2 CSRNP1 XIRP1 SNORA6
ENTPD3 ZNF619 TRAK1 VIPR1 ZBTB47 ENSG00000230084 SNRK TCAIM AC104187.1 ZNF35 TMEM42 MIR564 ZDHHC3 TMEM158 LZTFL1 RTP3 CRIPTO AC104304.3 ALS2CL CCDC12 SETD2 ENSG00000227398 SCAP DHX30 RPS27P30
NME6 ENSG00000289043 PLXNB1 CCDC51 TMA7 SHISA5 UCN2 UQCRC1 ENSG00000228350 SLC25A20 WDR6 NDUFAF3 DALRD3 MIR425 MIR191 LAMB2 GPX1 AMT APEH AMIGO3 GMPPB MIR5787 GNAI2 SEMA3B HYAL3
NAA80 HYAL1 HEMK1 TEX264 LOC124906237 PARP3 RRP9 PCBP4 RPL29 ENSG00000242849 ENSG00000280003 WDR82 BAP1 SPCS1 ENSG00000243696 MUSTN1 SFMBT1 ENSG00000280417 TKT CHDH IL17RB CACNA2D3-AS1 LRTM1 SPATA12 ARHGEF3
AC097358.2 APPL1 HESX1 ENSG00000213509 DNASE1L3 ABHD6 ACOX2 ENSG00000244183 THOC7 ATXN7 SCAANT1 PRICKLE2 PRICKLE2-DT ADAMTS9 MAGI1-IT1 AC114401.1 LMOD3 FRMD4B MITF ENSG00000270562 LINC00870 LINC00877 PDZRN3 VGLL3 CGGBP1
C3orf38 ENSG00000242911 AC106719.1 TBC1D23 NIT2 CEP97 AC020651.2 ALCAM BBX CD47 CIP2A DZIP3 LOLI1 ZDHHC23 AC128687.2 ADPRH ENSG00000272967 CFAP91 ENSG00000285585 LRRC58 BTNL12P AC126182.3 GOLGB1 ENSG00000288868 MIX23
PARP9 DTX3L HSPBAP1 SLC49A4 SEMA5B ADCY5 KALRN UMPS ENSG00000288713 ITGB5 OSBPL11 SLC41A3 LOC124909425 SLC41A3-AS1 LOC105374088 TXNRD3 ENSG00000280053 PRR23E AC112482.2 ENSG00000289641 ENSG00000290035 MGLL RNU6-823P ENSG00000244300 ENSG00000239405
RPN1 RAB7A AC112484.3 ENSG00000290242 ACAD9 ENSG00000289351 RPL32P3 MRPL3 LOC105374114 BFSP2-AS1 ENSG00000243832 RYK ENSG00000214289 AMOTL2 ENSG00000214288 ARMC8 ESYT3 PIK3CB RBP1 NMNAT3 CLSTN2 SLC25A36 ENSG00000249540 PLS1 PCOLCE2
ENSG00000241592 U2SURP U2SURP-AS1 DIPK2A PLOD2 PLSCR4 ENSG00000241358 ENSG00000279320 GYG1 HPS3 TM4SF1 ENSG00000239408 WDR70P1 WWTR1 COMMD2 ENSG00000241143 ENSG00000244541 ENSG00000278234 ENSG00000289524 SERP1 SELENOT LOC101928105 SIAH2 ENSG00000244265 ENSG00000289005
MED12L GPR171 GPR87 AADACP1 LOC102724289 PLCH1 KCNAB1 AC091607.2 LEKR1 LINC00881 ENSG00000289409 CCNL1 PTX3 VEPH1 GFM1 LXN C3orf80 IL12A-AS1 SMC4 NMD3 AC131211.1 ENSG00000241636 AC007849.1 ACTRT3 AC078802.1
LRRC31 SEC62 FHL1P1 PHC3 PRKCI RPL22L1 PLD1 LINC02068 NCEH1 AC104640.1 AC007953.1 ZNF639 LOC124906348 USP13 SNHG33 KLHL24 MAP6D1 AC131235.3 EIF2B5 ENSG00000272721 MIR1224 ALG3 EEF1AKMT4 EEF1AKMT4-ECE2 CAMK2N2
ENSG00000227509 MAGEF1 LINC02052 DNAJB11 TBCCD1 HRG KNG1 ENSG00000226652 RNU6-1105P GPS2P2 EIF4A2 AC112907.3 ST6GAL1 BCL6 AC092941.1 AC092941.2 LPP MIR28 GMNC FGF12-AS2 OPA1 EEF1A1P23 AC080129.1 ENSG00000232874 ENSG00000225742
TMEM44 ENSG00000229334 AC046143.2 AC106706.1 XXYLT1-AS1 XXYLT1 APOD MIR570 SDHAP2 MUC20 TNK2 ENSG00000224614 ENSG00000260261 ENSG00000290762 TFRC LINC00885 ENSG00000289219 PCYT1A DYNLT2B TM4SF19-AS1 ENSG00000272741 RNF168 DLG1 DLG1-AS1 AC128709.1
BDH1 RNU6-821P ENSG00000226435 ENSG00000291192 ATP5ME MYL5 SLC49A3 ENSG00000289983 SLC26A1 CTBP1 MAEA AC147067.1 NSD2 MIR943 NELFA FAM193A ADD1 ENSG00000249673 HGFAC DOK7 FAM86EP ENSG00000253917 LINC01587 JAKMIP1 C4orf50
JAKMIP1-DT S100P ENSG00000279859 ENSG00000287331 GRPEL1 LINC02517 RNA5SP152 ACOX3 TRMT44 AC105345.1 SLC2A9-AS1 RNA5SP155 ENSG00000289865 ENSG00000250634 FGFBP2 PACRGL RPL31P25 ENSG00000250039 AC093607.1 SOD3 PI4K2B SEPSECS ENSG00000281501 ZCCHC4 RBPJ
ENSG00000287389 AC110790.1 PGM2 LINC01258 KLF3 ENSG00000231160 KLHL5 UGDH UGDH-AS1 AC021148.2 UBE2K ENSG00000180610 PDS5A RHOH AC095057.2 LINC02265 LIMCH1 AC108050.1 TMEM33 ENSG00000249771 SLC30A9 ATP10D ENSG00000286294 TEC OCIAD1
AC105384.1 ENSG00000251105 PDGFRA SRD5A3 ENSG00000288695 CLOCK EXOC1-AS1 CEP135 AASDH ENSG00000269921 ENSG00000283156 ENSG00000290817 PAICS PPAT HOPX NOA1 LINC02380 AC093725.2 LOC101927145 TMPRSS11F FTLP10 ENSG00000290407 UGT2B15 RUFY3 AC009570.1
DCK ALB CXCL8 CXCL2 ENSG00000289241 BTC RCHY1 THAP6 NAAA CXCL9 NUP54 ENSG00000286074 STBD1 ENSG00000289515 SOWAHB CCNI ENSG00000289496 CCNG2 AC092674.1 CNOT6L ENSG00000289379 PRDM8 CFAP299 ENOPH1 HNRNPDL
TMEM150C NKX6-1 CDS1 ARHGAP24 ENSG00000235043 MIR5705 HSD17B13 HSD17B11 NUDT9 SCPPPQ1 SPP1 ABCG2 PPM1K PPM1K-DT TIGD2 AC097478.3 SMARCAD1 SMARCAD1-DT BMPR1B ENSG00000250655 EIF4E ADH1A MTTP DNAJB14 PPP3CA
PPP3CA-DT SLC39A8 RPL21P49 CXXC4 ARHGEF38 ENSG00000250522 ENSG00000250740 DKK2 SGMS2 RNU6-733P CYP2U1 CYP2U1-AS1 HADH ETNPPL SEC24B SEC24B-AS1 MCUB CASP6 LINC02945 FAM241A NEUROG2 NEUROG2-AS1 LOC105377378 LOC124900187 MAD2L1
ENSG00000250938 PRDM5 TNIP3 ANXA5 LINC01091 LOC124900775 TUBAP10 ANKRD50 HSPA4L LINC02615 LINC03140 JADE1 PABPC4L ENSG00000280352 ELF2 ENSG00000288785 NDUFC1 NAA15 ENSG00000286320 SCOC ENSG00000196951 ELMOD2 TBC1D9-AS1 RNF150 INPP4B
USP38 USP38-DT GUSBP5 ENSG00000289314 OTUD4 ENSG00000151611 MIR4799 NR3C2 DCLK2 SH3D19 FBXW7 MIR4453HG MIR4453 ARFIP1 TIGD4 FHDC1 ENSG00000287642 TRIM2 ENSG00000288637 RNU6-1196P ENSG00000287770 ENSG00000250398 ENSG00000287226 GASK1B-AS1 TMEM144
RXFP1 PSME2P3 AC074344.2 NPY1R KLHL2 MSMO1 DDX60L ENSG00000279384 SH3RF1 ENSG00000289249 HPF1 LINC02174 GALNT7 GALNT7-DT HMGB2 ENSG00000288728 ENSG00000288776 LOC105377543 WDR17 AC019193.2 CDKN2AIP RNU6-335P STOX2 ENSG00000249096 AC099343.2
SLED1 ENSG00000289197 LINC01093 MIR4455 PDLIM3 AC108472.1 SORBS2 F11 SDHA CCDC127 ENSG00000286001 AHRR BRD9 TRIP13 LINC02982 SLC12A7 TERLR1 SDHAP3 ENSG00000271119 ENSG00000291055 ENSG00000188002 ENSG00000249116 IRX4 IRX4-DT IRX2
ENSG00000186493 ENSG00000289075 ICE1 ICE1-DT AC026736.1 TENT4A LINC02236 ENSG00000279698 AC027335.1 LINC02221 ENSG00000279755 CTNND2 DNAH5 ENSG00000250247 RETREG1 RETREG1-AS1 AC022113.1 BASP1 BASP1-AS1 AC026785.3 LINC02217 ENSG00000248337 H3Y1 RPL36AP21 CDH18
TRPC6P9 CDH10 AC022447.1 GOLPH3 ENSG00000272086 ZFR NPR3 RNU6-923P ADAMTS12 ENSG00000271874 TTC23L TTC23L-AS1 DNAJC21 PRLR IL7R NADK2 CPLANE1 CPLANE1-AS1 EGFLAM-AS4 LIFR LIFR-AS1 MIR3650 AC010425.1 ENSG00000248577 C9
LINC02104 RPL37 C7 FBXO4 AC008875.3 ENSG00000286656 ENSG00000289206 ANXA2R ZBTB35 PELO-AS1 AC008966.2 NDUFS4 ENSG00000287367 MCIDAS CCNO CCNO-DT ANKRD55 SETD9 LOC101928505 PDE4D ELOVL7 LINC02057 LINC03122 LINC03152 KIF2A
ENSG00000288643 DIMT1 IPO11 LRRC70 RNF180 SREK1 AC025442.1 ENSG00000248846 MAST4 ENSG00000229666 PIK3R1 ENSG00000248884 CCNB1 AC010273.2 CENPH ENSG00000280187 KGD4 AK6 RAD17 TAF9 RNU6-724P BDP1 PTCD2 MRPS27 FOXD1
ANKRA2 UTP15 ARHGEF28 HEXB NSA2 GFM2 AC116337.4 GCNT4 IQGAP2 AC008581.1 ZBED3 PDE8B AC108482.1 SCAMP1 SCAMP1-AS1 ENSG00000251675 FAM151B FAM151B-DT MSH3 DHFR SKP1P5 SSBP2 ATG10 RPL5P16 EDIL3
EDIL3-DT COX7C RASA1 ENSG00000245526 AC099554.1 POLR3G MBLAC2 LYSMD3 AC093281.1 AC026780.2 NR2F1 MIR2277 ENSG00000287180 SLF1 KIAA0825 AC025766.1 ENSG00000249175 RFESD ENSG00000250362 CAST ERAP2 RGMB RGMB-AS1 MACIR LINC02115
FBXL17 ENSG00000286503 MAN2A1 ENSG00000271849 CAMK4 STARD4 STARD4-AS1 MCC YTHDC2 PGGT1B AC008494.3 TICAM2 ENSG00000249249 AC018752.1 ENSG00000239528 LOC124900192 ENSG00000249494 DMXL1 TNFAIP8 HSD17B4 LOX SNX24 LINC02240 PHAX SPMIP10
LMNB1 LMNB1-DT MARCHF3 AC011416.3 PRRC1 SLC12A2 SLC12A2-DT SLC27A6 ADAMTS19 ENSG00000249421 ENSG00000251680 RAPGEF6 FNIP1 ENSG00000273217 ENSG00000279584 AC063976.1 P4HA2 SLC22A4 LINC02863 IRF1 CCNI2 RNA5SP192 ATP6V0E1P1 AFF4 AFF4-DT
ENSG00000288758 AC010307.3 VDAC1 AC008608.2 PPP2CA MIR3661 ENSG00000270177 ENSG00000272772 UBE2B XTBD1 RPS10P11 JADE2 CATSPER3 PITX1-AS1 LINC02900 MACROH2A1 AC026691.1 AC034206.1 SLC25A48-AS1 TGFBI KLHL3 AC106791.2 ENSG00000287067 NPY6R PKD2L2
ENSG00000250159 FAM13B ENSG00000246323 ENSG00000120709 CDC25C KDM3B HSPA9 SNORA74D DNAJC18 UBE2D2 PSD2-AS1 AC008667.3 AC008667.4 ENSG00000254363 ANKHD1 ANKHD1-DT ANKHD1-EIF4EBP3 EIF4EBP3 CD14 PCDHA12 ENSG00000278915 PCDHAC1 PCDHGA1 DIAPH1 FCHSD1
AC005753.1 AC005753.3 DELE1 RNF14 SPRY4 ENSG00000285366 NR3C1 SH3RF2 GRXCR2 FBXO38 SH3TC2 MIR584 SH3TC2-DT ENSG00000275871 CAMK2A ANXA6 AC008641.1 SLC36A1 ATOX1 GALNT10 MIR3141 LARP1 MIR378H FAXDC2 AC091979.2
ENSG00000270612 MIR3142HG GABRB2 GABRG2 AC010291.1 WWC1 FGF18 UBTD2 SH3PXD2B NEURL1B ENSG00000288737 ERGIC1 AC008429.3 CREBRF BNIP1 ENSG00000253172 RNA5SP200 STC2 BOD1 LOC107986482 ENSG00000289085 ENSG00000250256 SFXN1 CPLX2 CLTB
ZNF346 NSD1 RAB24 PRELID1 GRK6 DBN1 PDLIM7 N4BP3 ZNF354A CCDC86P2 ZNF354B ZFP2 LOC107986494 SQSTM1 MRNIP MRNIP-DT RNF130 RASGEF1C MAPK9 MAPK9-DT GFPT2 LOC102725231 LINC00847 HEIH ENSG00000231228
BTNL9 MIR4638 RACK1 ENSG00000233937 DUSP22 ENSG00000287265 HUS1B FOXQ1 GMDS GMDS-DT SERPINB9 SERPINB6 LINC01011 RIPK1 ENSG00000272277 TUBB2B ENSG00000219992 ENSG00000260239 FARS2 LYRM4 F13A1 AL136361.1 AL139095.5 BMP6 ENSG00000285216
LOC105374910 TFAP2A-AS2 TFAP2A PAK1IP1 C6orf52 NEDD9 AL445430.2 HIVEP1 LINC02530 MCUR1 MCUR1-AS1 CD83 ENSG00000285639 ENSG00000234261 ENSG00000271888 JARID2 JARID2-AS1 RNU6-645P ENSG00000232947 ENSG00000217078 ENSG00000289863 E2F3 ENSG00000289981 KIAA0319 TDP2
ACOT13 C6orf62 LINC02828 ARMH2 H3C1 H4C1 H4C3 H2BC4 ENSG00000291336 H3C5P H3C7 H4C8 ENSG00000289447 LOC101928743 ENSG00000290055 LINC01012 H4C11 H2BC15 H2AC15 H1-5 H2BC17 H2AC17 ZNF165 ZSCAN9 SCAND3
TRIM27 ZNF311 ENSG00000229281 HLA-F ENSG00000225864 ENSG00000176998 HLA-V HLA-H ENSG00000230521 ENSG00000227262 HLA-K PPP1R11 TRIM31 TRIM26 HLA-E ABCF1 ENSG00000290047 ATAT1 C6orf136 MDC1-AS1 TUBB RN7SL353P DDR1 POU5F1 ENSG00000229836
MICA ENSG00000288587 LINC01149 HCP5 ENSG00000233902 PRRC2A ENSG00000289375 C6orf47 CSNK2B GPANK1 ENSG00000263020 DDAH2 VWA7 HSPA1A HSPA1L SNORD48 SNHG32 NEU1 C2 ZBTB12 CFB ENSG00000286974 PRRT1 PPT2 PPT2-EGFL8
LOC100507547 NOTCH4 HLA-DRB6 LINC03219 ENSG00000289559 BRD2 AL645941.1 HLA-DPA1 RNY4P10 HCG25 ENSG00000289975 RGL2 ENSG00000289100 TAPBP SYNGAP1 BAK1 MIR3934 LINC01016 KRT18P9 SMIM29 SMIM29-AS1 NUDT3 SPDEF TAF11 PPARD
MIR7111 FKBP5 CLPSL2 SRPK1 BRPF3 ENSG00000246982 STK38 SRSF3 DINOL PIM1 KIF6 ENSG00000237947 RNA5SP207 NCR2 CCND3 TAF8 CIMIP3 GUCA1ANB-GUCA1A ATP6V0CP3 RPL7L1 PEX39 SRF CUL9 DNPH1 TTBK1
DLK2 TJAP1 SCIRT TMEM63B MRPL14 SLC35B2 DRC5 CDC5L MIR4642 RPL36P10 RCAN2 RCAN2-DT ENSG00000236164 ADGRF1 ADGRF4 ENSG00000217631 RNU7-65P CRISP1 ENSG00000225613 CILK1 ELOVL5 LRRC1 LRRC1-DT DST ENSG00000231441
ENSG00000276576 ZNF451 HNRNPDP2 LOC124900229 ENSG00000227706 AL713998.4 SDHAF4 RIMS1 ENSG00000290002 MTO1 EEF1A1 ENSG00000229862 COL12A1 SENP6 MYO6 IRAK1BP1 BCKDHB TENT5A LOC124900219 ENSG00000219702 LINC02542 PGM3 RWDD2A ME1 PRSS35
NT5E SNX14 SYNCRIP ENSG00000271793 RPL7P29 ENSG00000213204 CFAP206 ENSG00000216324 ORC3 RARS2 CNR1 RNGTT ENSG00000280277 ENSG00000289931 PM20D2 PM20D2-AS1 UBE2J1 RRAGD ENSG00000287789 ENSG00000289988 RPL5P19 MANEA MANEA-DT UFL1 ENSG00000233797
NDUFAF4 COQ3 USP45 ENSG00000218173 POPDC3 PREP ENSG00000286084 PRDM1 RNU6-117P LINC02532 CD24 MTRES1 BEND3 ENSG00000276620 SCML4 SNX3 ENSG00000286562 FOXO3 CCDC162P CD164 AL359711.2 SMPD2 PPIL6 MICAL1 DDO
AMD1 SLC16A10 REV3L TRAF3IP2-AS1 AL357514.1 LINC02518 LINC02880 HS3ST5 NT5DC1 LOC124901385 DCBLD1 ENSG00000225549 ASF1A ENSG00000220139 RNU2-8P PKIB TPD52L1 HEY2 HEY2-AS1 NCOA7-AS1 AKAP7 RPL21P67 ENPP3 LOC100421775 SGK1
MYB AL023693.1 COX5BP2 PDE7B MAP7 MAP7-AS1 SLC35D3 IL20RA ENSG00000226004 PERP ARFGEF3 NHSL1 CITED2 ENSG00000286452 VTA1 NMBR ADGRG6 HIVEP2 ENSG00000232618 FUCA2 PLAGL1 SF3B5 STX11 UST ENSG00000236591
ZC3H12D ENSG00000289045 GINM1 LATS1 LOC645967 NUP43 LRP11 ENSG00000231120 MTHFD1L ZBTB2 DCPH1 CCDC170 FBXO5 AL080276.2 MTRF1L SCAF8 NOX3 TMEM242 ENSG00000271040 AL360169.1 DYNLT1 AL627422.2 HNRNPH1P1 IGF2R SLC22A3
ENSG00000287656 LOC112267969 LOC102724087 PACRG PRKN PACRG-AS1 AL031121.3 ENSG00000112541 LINC00602 PRR18 LOC107986669 MPC1 ENSG00000261420 ENSG00000280057 ENSG00000231654 RNASET2 CEP43 Z94721.1 ENSG00000272980 Z94721.3 CCR6 AL121935.1 LINC01558 ENSG00000223485 WDR27
C6orf120 ENSG00000285733 PHF10 AL354892.1 AL354892.2 LINC00574 LOC285804 FAM120B LOC105375118 DNAAF5 GET4 COX19 MICALL2 ENSG00000225981 LOC105375303 ELFN1-AS1 LFNG ENSG00000288792 AMZ1 AP5Z1 RBAK RBAK-RBAKDN TNRC18 ENSG00000290091 ACTB
AC006483.2 USP42 ZDHHC4 ZNF853 ZNF316 ENSG00000290835 MIOS ENSG00000272894 NXPH1 AC004879.1 ENSG00000236414 AC004160.1 AC011891.2 ARL4A CRPPA ANKMY2 BZW2 AGR2 AGR3 ENSG00000236318 MACC1 GIRGL LOC101927769 ENSG00000229949 SP4
ENSG00000290069 CDCA7L RAPGEF5 MTCYBP42 CCDC126 FAM221A AC006026.3 LOC100506236 ENSG00000289053 SNX10 HOXA10-AS MIR196B HOXA11-AS ENSG00000276496 ENSG00000277966 ENSG00000278592 HIBADH AC004549.1 PRR15 ENSG00000223813 MIR550A1 MIR550B1 ENSG00000290103 ENSG00000271027 AVL9
LSM5 HERPUD2 HERPUD2-AS1 SEPTIN7 SEPTIN7-DT LOC105375233 EEPD1 MATCAP2 TRGC1 TRGJP TARP TRGV7 TRGV1 POU6F2-AS1 ENSG00000188185 RN7SL496P LINC01449 INHBA ENSG00000289403 GLI3 LOC124901619 COA1 URGCP URGCP-MRPS24 POLD2
PPIA MYO1G FASTKD4 AC073968.2 ENSG00000224547 AC004869.2 DDC-AS1 DDC GRB10 COBL ENSG00000288798 RNF138P2 VOPP1 MRPS17 NIPSNAP2 SUMF2 ENSG00000227910 ENSG00000276650 BNIP3P11 ENSG00000289108 KCTD7 ENSG00000284461 RABGEF1 AC027644.3 RPL31P38
MIR4650-1 RNU6-832P POM121 BCL7B STX1A CLDN3 CLDN4 METTL27 RFC2 CLIP2 ENSG00000287815 GTF2IRD1 ENSG00000279005 RCC1L ENSG00000242073 POM121C HIP1 YWHAG UPK3B LINC03009 GSAP ENSG00000273341 RSBN1L APTR ENSG00000281008
AC006043.1 ENSG00000222024 GNAI1 SEMA3C ENSG00000233491 HGF SEMA3E RPL7P30 SRI-AS1 AC003991.1 MTERF1 LOC112267986 CYP51A1 CYP51A1-AS1 AC000065.1 HEPACAM2 CALCR AC003092.1 COL1A2-AS1 PPP1R9A PDK4 DYNC1I1 RNU6-532P RNU7-188P ASNS
BHLHA15 BAIAP2L1 SMURF1 ARPC1B ATP5MF ATP5MF-PTCD1 ZNF789 ZNF394 ZKSCAN5 ZSCAN25 ZCWPW1 MEPCE PPP1R35-AS1 AC092849.2 AGFG2 PCOLCE-AS1 GIGYF1 EPHB4 UFSP1 ACHE RN7SKP54 TRIM56 VGF NAT16 PLOD3
ZNHIT1 MYL10 CUX1 ORAI2 AC073517.1 FAM185A AC105052.5 FBXL13 ARMC10 PMPCB DNAJC2 PSMC2 ENSG00000225329 ENSG00000228393 ENSG00000239569 SRPK2 EFCAB10 NAMPT NAMPT-AS1 LOC105375440 BCAP29 AC004839.2 CBLL1 CBLL1-AS1 ENSG00000226965
LOC100420226 DOCK4 ZNF277 IFRD1 LOC128031837 ENSG00000288640 LSMEM1 TMEM168 FOXP2 MIR3666 MDFIC TES CAV2-DT CAV1 MET CAPZA2 ENSG00000213050 CPED1 WNT16 FAM3C SPAM1 GPR37 ENSG00000224897 AC002057.2 ZNF800
SND1 ENSG00000240790 PRRT4 IMPDH1 CALU IRF5 TNPO3 TPI1P2 AHCYL2 SMKR1 CEP41 MEST ENSG00000277269 PODXL ENSG00000223436 AC009365.4 AKR1B1 AC083870.1 TMEM140 CYREN AC083862.2 STRA8 STMP1 DGKI ENSG00000289438
SVOPL ATP6V0A4 ZC3HAV1 KLRG2 PARP12 RAB19 ADCK2 BRAF AC004918.4 TRBV7-3 GSTK1 TMEM139 MIR6892 EPHA1 TCAF1 OR2A15P CUL1 ENSG00000286171 AC073140.2 ZNF786 ZNF783 KRABD3 ACTR3C LRRC61 ENSG00000188707
REPIN1 GIMAP8 AOC1 NOS3 ATG9B ABCB8 AC010973.1 SLC4A2 LOC128092247 ENSG00000241456 GALNTL5 AC074257.1 LINC01003 ENSG00000225416 ENSG00000214106 AC099552.3 AC099552.5 LOC105375587 INSIG1 INSIG1-DT RBM33 RBM33-DT AC009403.2 LMBR1 ZNF596
ENSG00000223508 AC004908.2 ERICH1 CLN8 CLN8-AS1 KBTBD11-OT1 PRAG1 CLDN23 ENSG00000254367 PPP1R3B ENSG00000248538 ENSG00000254091 RP1L1 LOC101929269 TDH GATA4 AC107918.6 MIR3926-1 MIR3926-2 TRMT9B ENSG00000253257 AC011586.1 SLC7A2 PDGFRL MTUS1
MTUS1-DT PSD3 ENSG00000270255 RNA5SP257 AC015468.3 REEP4 BMP1 SLC39A14 PDLIM2 CCAR2 RHOBTB2-AS1 TNFRSF10B TNFRSF10B-AS1 CHILL1 LOXL2 SLC25A37 NKX3-1 AC107373.2 KCTD9 CDCA2 PTK2B EPHX2 CLU MIR3622B MIR3622A
PBK SCARA5 EXTL3 EXTL3-AS1 ENSG00000254034 KIF13B MIR3148 RPS15AP24 POFUT3 ENSG00000219491 ADGRA2 RAB11FIP1 BAG4 LSM1 PLPP5 AC016813.1 PLEKHA2 HTRA4 AC108863.2 ADAM9 TM2D2 AC087518.1 TCIM GPAT4 ENSG00000253133
ENSG00000254131 POTEA SPIDR MCM4 PRKDC ENSG00000279881 AC064807.2 RB1CC1 ENSG00000288818 ENSG00000226098 RP1 TGS1 TMEM68 RN7SL798P CHCHD7 PLAG1 LINC00968 BPNT2 AC022182.1 ASPH MIR4470 DNAJC5B AC084082.1 ADHFE1 ENSG00000285791
AC009879.4 MYBL1 SGK3 MCMDC2 CSPP1 PREX2 NCOA2 EYA1 ENSG00000253784 SBSPON RDH10-AS1 AC111149.2 ENSG00000254105 ELOC LY96 GDAP1 AC103952.1 AC062004.1 RNU6-1220P HEY1 LINC01607 LOC124902076 TPD52 ZNF704 LOC105375924
IMPA1 SLC10A5 CHMP4C RBIS CA2 ENSG00000253549 RNA5SP272 OSGIN2 RNU6-925P NBN DECR1 LOC124906712 AF181450.1 LOC105375638 LOC102724710 TRIQK CIBAR1 CIBAR1-DT PDP1 MIR378D2HG MIR378D2 RPL34P18 AC023632.5 ESRP1 DPY19L4
TP53INP1 PLEKHF2 CFAP418 CFAP418-AS1 MTERF3 PTDSS1 CPQ TSPYL5 MTDH AP002982.2 LAPTM4B MATN2 STK3 OSR2 ENSG00000229625 FBXO43 ENSG00000253666 PABPC1 SLEAR ZNF706 NACA4P LOC101927245 ENSG00000253669 AZIN1 ENSG00000253320
ENSG00000289653 AC025370.1 RIMS2 ENSG00000253477 ENSG00000285982 OXR1 ENSG00000253582 AP000428.1 EIF3E EMC2 ENSG00000248050 ENSG00000241385 LINC00536 EXT1 ENSG00000225885 SAMD12 ENSG00000281641 MAL2 ENSG00000253819 AC100872.2 AC016405.2 ENSG00000272384 ZHX2 TBC1D31 AC068228.3
C8orf76 RNU6-628P ATAD2 FBXO32 RN7SKP155 FER1L6-AS1 AC100871.2 RNF139 RNF139-DT NDUFB9 TATDN1 MTSS1 LINC00964 LOC105375743 SQLE SQLE-DT NSMCE2 WASHC5 TRIB1 CCAT2 LINC02912 ENSG00000254275 CYRIB ENSG00000253720 AC131568.1
ASAP1 DNAAF11 ENSG00000283197 ENSG00000289050 LINC02055 CHRAC1 PTP4A3 ASTILCS TSNARE1 AC134682.1 AP006547.1 PSCA LY6K THEM6 LNCOC1 AC108002.1 ENSG00000253196 CYP11B2 LY6E ENSG00000247317 LY6S-AS1 ENSG00000250115 GPIHBP1 GLI4 MINCR
ZNF696 ENSG00000272172 TOP1MT MAFA GSDMD ENSG00000255050 NAPRT ENSG00000279605 PYCR3 ZNF623 AC105219.2 ENSG00000254973 SCRIB EPPK1 GRINA SPATC1 OPLAH HGH1 MROH1 MIR7112 DGAT1 FBXL6 SLC52A2 KIFC2 PPP1R16A
SLC33A2 LRRC24 ZNF517 COMMD5 ZNF250 ZNF16 DMRT2 SMARCA2 RFX3 ENSG00000232104 ENSG00000288963 AL137071.1 RCL1 CD274 PDCD1LG2 ERMP1 UHRF2 LINC02851 AL354707.1 ENSG00000288042 RPL7AP47 AL442638.1 RNU6-264P DENND4C IFNW1
KLHL9 TUBB8P1 CDKN2A CDKN2B-AS1 AL449423.1 TUSC1 AL451137.2 LINGO2 RNA5SP281 ACO1 CHMP5 BAG1 NFX1 SUGT1P1 AL356489.1 ENSG00000228352 MYORG SPMIP6 DNAI1 FAM219A RPP25L LOC730098 AL162231.2 ENSG00000261215 ATOSB
RUSC2 TESK1 ENSG00000288586 CA9 HRCT1 ZBTB5 SLC25A51 ENSG00000255872 ENSG00000176007 ENSG00000243085 ENSG00000180071 ENSG00000204860 FLJ43315 PTAR1 TMC1 LINC01474 OSTF1 GCNT1 VPS13A-AS1 LINC01507 RNU6-1035P FRMD3-AS1 ENSG00000237529 QNG1 AGTPBP1
ENSG00000213711 NAA35 AL161447.2 ENSG00000288903 CTSL NXNL2 ENSG00000285907 GADD45G BX470209.1 SYK AL162585.1 AUH ENSG00000225511 ENSG00000290644 PRSS47P ENSG00000290645 CENPP NOL8 ZNF484 FGD3 CARD19 LOC101927993 NINJ1 ENSG00000289031 PTPDC1
FBP1 ENSG00000158169 ENSG00000213761 ERCC6L2-AS1 ERCC6L2 AL133477.2 CDC14B ZNF782 CTSV XPA NANS GALNT12 LOC124902229 TGFBR1 AL359710.1 NR4A3 BAAT NIPSNAP3A NIPSNAP3B CT70 ENSG00000286536 SLC44A1 FKTN FKTN-AS1 ENSG00000234323
RAD23B TMEM245 EPB41L4B PALM2AKAP2 C9orf152 ECPAS LRRC37A5P SUSD1 ENSG00000225513 SLC46A2 POLE3 C9orf43 ENSG00000227482 ZNF618 WHRN TMEM268 TNFSF15 LOC101928748 SNORA70C RPL10P3 ENSG00000233516 CDK5RAP2 PSMD5 CUTALP PHF19
GSN-AS1 DAB2IP TTLL11 AL359636.1 AL359636.2 OR1B1 ENSG00000226783 ZBTB26 ENSG00000225078 LHX2 ENSG00000236643 RPL35 ARPC5L HSPA5 HSPA5-DT ENSG00000229582 LMX1B LMX1B-DT ZBTB43 AL445222.1 NIBAN2 TOR2A ST6GALNAC6 ST6GALNAC6-1 PIP5KL1
SLC25A25 PTGES2 PTGES2-DT CIZ1 DNM1 CERCAM ODF2 SPTAN1 LOC101929270 SET ENSG00000234705 ZER1 LRRC8A KYAT1 PHYHD1 SH3GLB2 MIGA2 IER5L ENSG00000204055 ENSG00000224307 ENSG00000288956 ENSG00000288924 ASS1 FIBCD1 LOC124900284
FAM78A UCK1 PRRT1B CFAP77 GFI1B RALGDS GBGT1 ENSG00000285245 SURF1 SURF2 ADAMTS13 CACFD1 SLC2A6 SARDH VAV2 RXRA MIR4669 LINC02907 PPP1R26 LOC101928525 PAEP LINC02846 TMEM250 QSOX2 CCDC187
GPSM1 CARD9 ENSG00000289701 LINC01451 AGPAT2 SNORA17B SNHG7 SNORA17A ENSG00000281808 AJM1 PHPT1 ENSG00000288873 MIR4479 AL807752.5 ENSG00000148362 CLIC3 ABCA2 DPP7 MIR3621 SSNA1 ANAPC2 RNF229 CYSRT1 RNF224 SLC34A3
TUBB4B STPG3-AS1 BX255925.4 EXD3 NOXA1 ENTPD8 PNPLA7 MRPL41 ARRDC1 ENSG00000283411 ENSG00000255585 MT-ND1 MT-TL1 MT-ND6 MT-CYB MT-TE PLCXD1 CRLF2 AKAP17A ARSD ARSF STS PUDP MIR4767 CLCN4
MID1 RNU6-800P RN7SKP290 ENSG00000229083 TMSB4X LOC105373133 ENSG00000289959 TCEANC RAB9A BMX PIR ACE2-DT SCML1 PHKA2 ENSG00000286724 RPS6KA3 AL807740.1 ENSG00000275681 SMS PHEX CXorf58 APOO ZFX POLA1 RNU1-142P
AL121578.3 SYTL5 TSPAN7 MID1IP1 AF241728.2 ENSG00000289570 DDX3X FUNDC1 KDM6A KRABD4 SLC9A7 RGN CDK16 AL591503.1 CFP AC115618.2 ENSG00000279528 WDR13 WAS PRICKLE3 RPSAP62 MPV17L2P1 PHF8 PFKFB1 VCF2
ENSG00000226820 BMI1P1 ENSG00000228328 IGBP1 KIF4A PDZD11 DLG3 PIN4 RPS4X HDAC8 ENSG00000285547 JPX ENSG00000274430 ENSG00000276784 RN7SL648P MIR325HG PGK1 ATP7A ENSG00000248503 MIR4328 APOOL ENSG00000270446 XKRX LL0XNC01-250H12.3 TBC1D8B
PRPS1 PLS3 LONRF3 SLC25A5 SLC25A5-AS1 UPF3B LAMP2 CUL4B XIAP XPNPEP2 ELF4 ENSG00000228450 RAP2C HS6ST2 PLAC1 RTL8B ARHGEF6 ENSG00000225400 AL683813.1 SLITRK4 EOLA1 MAGEA11 MTMR1 VMA21 AF274853.1
BX546450.1 DUSP9 ABCD1 BCAP31 PLXNB3 IDH3G SSR4 L1CAM NAA10 IRAK1 MIR718 FLNA AC245140.3 RPL10 DNASE1L1 TAFAZZIN PLXNA3 SLC10A3 ENSG00000224978 VAMP7 WASH6P DDX3Y

Transcription factor: NR2F2 (nuclear receptor subfamily 2 group F member 2)
